Gene list: methyltransferase complex
Species: Homo sapiens
Database: Harmonizome dataset GO Cellular Component Annotations 2015
Description: A protein complex that possesses methyltransferase activity. (Gene Ontology, GO_0034708)
Link: http://amigo.geneontology.org/amigo/term/GO:0034708
Set type: cellular component

Genes (83):
- WDR82 (WD repeat domain 82)
- SENP3 (SUMO specific peptidase 3)
- KAT8 (lysine acetyltransferase 8)
- PAXIP1 (PAX interacting protein 1)
- RNF2 (ring finger protein 2)
- PRMT5 (protein arginine methyltransferase 5)
- HDAC9 (histone deacetylase 9)
- CHD8 (chromodomain helicase DNA binding protein 8)
- AEBP2 (AE binding protein 2)
- MACROH2A2 (macroH2A.2 histone)
- DPY30 (dpy-30 histone methyltransferase complex regulatory subunit)
- SETD1A (SET domain containing 1A, histone lysine methyltransferase)
- WDR77 (WD repeat domain 77)
- PHF19 (PHD finger protein 19)
- SIRT1 (sirtuin 1)
- KMT2A (lysine methyltransferase 2A)
- KMT2E (lysine methyltransferase 2E (inactive))
- SNRPG (small nuclear ribonucleoprotein polypeptide G)
- MGA (MAX dimerization protein MGA)
- SNRPD1 (small nuclear ribonucleoprotein D1 polypeptide)
- SNRPD2 (small nuclear ribonucleoprotein D2 polypeptide)
- SNRPD3 (small nuclear ribonucleoprotein D3 polypeptide)
- SNRPF (small nuclear ribonucleoprotein polypeptide F)
- E2F6 (E2F transcription factor 6)
- RBBP7 (RB binding protein 7, chromatin remodeling factor)
- MTF2 (metal response element binding transcription factor 2)
- RBBP5 (RB binding protein 5, histone lysine methyltransferase complex subunit)
- TRIM37 (tripartite motif containing 37)
- PHF20 (PHD finger protein 20)
- ASH2L (ASH2 like, histone lysine methyltransferase complex subunit)
- KMT2D (lysine methyltransferase 2D)
- ACTB (actin beta)
- NCOA6 (nuclear receptor coactivator 6)
- OGT (O-linked N-acetylglucosamine (GlcNAc) transferase)
- KDM6A (lysine demethylase 6A)
- SNRPE (small nuclear ribonucleoprotein polypeptide E)
- KMT2B (lysine methyltransferase 2B)
- TRMT61A (tRNA methyltransferase 61A)
- CXXC1 (CXXC finger protein 1)
- MAX (MYC associated transcriptional regulator X)
- RUVBL1 (RuvB like AAA ATPase 1)
- EED (embryonic ectoderm development)
- WTAP (WT1 associated protein)
- KANSL1 (KAT8 regulatory NSL complex subunit 1)
- JARID2 (jumonji and AT-rich interaction domain containing 2)
- HCFC1 (host cell factor C1)
- CLNS1A (chloride nucleotide-sensitive channel 1A)
- LAS1L (LAS1 like ribosome biogenesis factor)
- SNRPB (small nuclear ribonucleoprotein polypeptides B and B1)
- PHF1 (PHD finger protein 1)
- PPP1CA (protein phosphatase 1 catalytic subunit alpha)
- MEN1 (menin 1)
- TAF9 (TATA-box binding protein associated factor 9)
- METTL1 (methyltransferase 1, tRNA methylguanosine)
- HDAC2 (histone deacetylase 2)
- SUZ12 (SUZ12 polycomb repressive complex 2 subunit)
- PRPF31 (pre-mRNA processing factor 31)
- MACROH2A1 (macroH2A.1 histone)
- METTL14 (methyltransferase 14, N6-adenosine-methyltransferase non-catalytic subunit)
- EZH2 (enhancer of zeste 2 polycomb repressive complex 2 subunit)
- METTL3 (methyltransferase 3, N6-adenosine-methyltransferase complex catalytic subunit)
- PPP1CB (protein phosphatase 1 catalytic subunit beta)
- STK38 (serine/threonine kinase 38)
- BACC1 (BPTF associated chromatin complex component 1)
- INO80C (INO80 complex subunit C)
- EZH1 (enhancer of zeste 1 polycomb repressive complex 2 subunit)
- TAF6 (TATA-box binding protein associated factor 6)
- RBBP4 (RB binding protein 4, chromatin remodeling factor)
- ZNF335 (zinc finger protein 335)
- KMT2C (lysine methyltransferase 2C)
- WDR5 (WD repeat domain 5)
- TAF1 (TATA-box binding protein associated factor 1)
- PAGR1 (PAXIP1 associated glutamate rich protein 1)
- PPP1CC (protein phosphatase 1 catalytic subunit gamma)
- MCRS1 (microspherule protein 1)
- RUVBL2 (RuvB like AAA ATPase 2)
- CBX5 (chromobox 5)
- TEX10 (testis expressed 10)
- TAF7 (TATA-box binding protein associated factor 7)
- TAF4 (TATA-box binding protein associated factor 4)
- PELP1 (proline, glutamate and leucine rich protein 1)
- TRMT61B (tRNA methyltransferase 61B)
- SETD1B (SET domain containing 1B, histone lysine methyltransferase)
